ovarian dysgenesis 7
Mus musculus, Alliance of Genome Resources disease annotations

A 46 XX gonadal dysgenesis that has material basis in homozygous mutation in the MRPS22 gene on chromosome 3q23.

Identifier: DOID:0080499
Synonyms: ODG7
Parent terms: is a autosomal recessive disease; is a 46 XX gonadal dysgenesis
Evidence codes: IEA electronic annotation

Associated genes (1):
- Mrps22 (mitochondrial ribosomal protein S22): implicated via orthology, IEA based on MRPS22 (Hsa)
